# RNA polymerase II complex binding

Organism: Candida albicans SC5314
Source: Gene Ontology annotations
Aspect: molecular function
Evidence codes: IBA biological aspect of ancestor; IEA electronic annotation

Binding to an RNA polymerase II core enzyme, a multisubunit eukaryotic nuclear RNA polymerase typically composed of twelve subunits.

Genes annotated directly (1):
- CAALFM_C205910WA (uncharacterized protein): enables, IEA; IBA

Genes annotated directly: enables, IBA (6):
- CAALFM_C208630CA (uncharacterized protein)
- CAALFM_C601920CA (uncharacterized protein)
- CAALFM_CR05910WA (uncharacterized protein)
- CDC73 (Cdc73p)
- CTR9
- SPT4

Further genes annotated to more specific terms (8):
CAALFM_C110120CA, RTF1, CGT1, CAALFM_C700070CA, TFG1, TAF145, CAALFM_C500790CA, CAALFM_CR10730CA

Identifier: GO:0000993
Synonyms: RNA polymerase II core binding; RNAP II core binding
Parent terms: is a RNA polymerase core enzyme binding
Child terms with annotated genes: RNA polymerase II general transcription initiation factor binding (3); RNA polymerase II C-terminal domain binding (5)
